Organism: Homo sapiens
Source: KEA3, STRING.bind library
Content: physical partners from STRING

Interacting proteins (99):
A1BG-AS1, ACTA1, AGRN, ARHGEF37, ARHGEF38, ARHGEF4, ARHGEF6, ARHGEF7, ARHGEF9, BUB1B-PAK6, CAMKK1, CAMKK2, CDC42, CHRM1, CHRNA1, CTTN, DAG1, DMD, DNMBP, DSCAM, DSCAML1, DVL1, EFNB1, EFNB2, EFNB3,
EPHA3, EPHA4, EPHA5, EPHA7, EPHB1, EPHB2, EPHB3, EPHB4, EPHB6, FER, FES, FLNA, FLNB, FLNC, FRK, FYN, GIT1, GIT2, ITGA1, ITGB1, LAMA1, LAMA2, LAMA3, LAMA4, LAMA5,
LAMB1, LAMB2, LAMB3, LAMC1, LAMC2, LAMC3, LCP2, MET, MST1R, MUSK, NCF1, NCF4, NCK1, NCK2, NRP1, PAK1, PAK2, PAK4, PAK5, PLXNA1, PLXNA2, PLXNA3, PLXNA4, PLXNB3, PREX1,
PREX2, PRMT5, PTK2, PXN, RAC1, RAC2, RAC3, RAPSN, ROBO1, ROBO2, ROBO3, SEMA3A, SLIT2, SOS1, SOS2, SPATA13, SRC, TIAM1, TIAM2, UTRN, VAV1, VAV2, VAV3, YES1

Kinase: PAK3 (p21 (RAC1) activated kinase 3)
